Organism: Homo sapiens
Source: Gene Ontology annotations
Aspect: biological process
Evidence codes: IC inferred by curator; IDA direct assay; IEA electronic annotation; ISS sequence or structural similarity

Genes annotated directly (6):
- CCL19 (C-C motif chemokine ligand 19): involved in, IDA PMID:12729902
- CCL21 (C-C motif chemokine ligand 21): involved in, IDA PMID:12729902
- CCR7 (C-C motif chemokine receptor 7): involved in, IC PMID:12729902
- CRTAM (cytotoxic and regulatory T cell molecule): involved in, ISS; IEA
- SCRIB: involved in, ISS; IEA
- TRAF3IP2 (TRAF3 interacting protein 2): involved in, IEA

GO term: establishment of T cell polarity
The directed orientation of T cell signaling molecules and associated membrane rafts towards a chemokine gradient or a contact point with antigen presenting cell.
Identifier: GO:0001768
Synonyms: establishment of T lymphocyte polarity; establishment of T-cell polarity; establishment of T-lymphocyte polarity; T cell polarization; T lymphocyte polarization; T-cell polarization
Parent terms: is a establishment of lymphocyte polarity; part of T cell activation
